Disease: brain small vessel disease 4
Species: Drosophila melanogaster
Database: Alliance of Genome Resources disease annotations
Description: A brain small vessel disease characterized by schemic and/or hemorrhagic events in the brain that result in neurologic symptoms and deficits, progressive movement disorders, gait abnormalities, dysarthria, and cognitive decline that has material basis in homozygous or compound heterozygous mutation in the NIT1 gene on chromosome 1q23.
Identifier: DOID:0061234
Synonyms: BSVD4
Parent terms: is a autosomal recessive disease; is a brain small vessel disease
Evidence codes: IEA electronic annotation

Associated genes (1):
- NitFhit (Nitrilase and fragile histidine triad fusion protein): implicated via orthology, IEA based on NIT1 (Hsa)
